Organism: Homo sapiens
Source: ChEA3 tissue library, upper GI
Content: genes co-expressed with the factor in samples of this tissue

Co-expressed genes (300):
TAGAP, RP5-988G15.1, AOAH, AC104076.2, SLC25A31, OR8B5P, RP11-109L13.1, RP11-569A2.2, AC133965.1, OR7E101P, SLC30A3, RHOU, RP11-147K6.1, AF228730.13, RPL21P67, GPBAR1, RP3-341D10.1, RPS7P12, RPL7AP10, PKD1L2, RPL12P31, EBI3, MS4A6E, MNDA, TCP1P1,
KCNK13, DCANP1, CTD-2396E7.7, AC009091.1, MTCO1P28, RPL30P7, RAB33A, RPL21P2, TPT1P10, RGS2, SFTPD, TIPE2, TRPC5, NOP10, SRMS, GCNT2, SLC9C2, SOX5P1, RPSAP26, IL3RA, TNFRSF4, RP11-560I19.2, FOXRED1, RP11-24H1.1, NR4A3,
CTBP2, RP11-574M7.1, FTLP2, SAT1, RP11-501M7.1, CD74, NPFFR2, CASQ1, HLA-DPA1, TTLL13, CTB-60B18.23, RP11-667F9.1, RPL8P2, CTC-512J14.5, PRR22, AC108059.1, AIP, CLCN5, NUTM1, GALNT8, POU2F2, MYPN, GRM1, SAMSN1, RP11-43D4.2,
IGHV3-73, RPSAP15, RGS1, RUBCNL, CTD-2014B16.2, RP11-474G23.1, NBDY, AC068657.2, RP11-346D6.4, HLA-DRB4, RP11-44F14.1, LCP2, RBM18, TTYH2, HLA-DRA, ZDHHC23, AC090154.1, SPDYE8, LST1, C3AR1, AC009413.2, PEX2, RP11-771F20.1, SYNJ1, CTD-2192J16.15,
CTB-47B8.5, METTL26, SDR42E2, CD300A, MAP3K8, RP4-604A21.1, FER1L5, CTD-2090I13.3, C19orf84, C2orf69, MCF2, LAGE3P1, AIF1, RPL26P30, ACSM2B, LILRB5, RP11-248J23.5, PLA2G2C, GNRH1, SUMO1, OTUD6A, SSX2, SLC12A1, NUFIP1, SLC7A9,
RP11-524O24.2, ALAS1, PTPRC, AC008686.1, AC093107.7, CSF2RA, PPP1R36, RP11-235E17.2, C1QC, ALG14, HNRNPH2, ZDHHC11B, TMEM105, RPS13, ADH4, ID4, SELENOK, C1QA, RPS16, CNBD2, LACC1, SOX6, RPL10P15, RPL21P75, RPL12P41,
SLAIN2, NDUFB5, ONECUT1, PIGBOS1, RP11-460N11.2, ADAP2, SAP25, PNRC2, RPS12P23, CCDC163, MTCO2P11, LGMN, OSR2, TLR4, TXNDC2, PACRG, DNPH1, PHC1, NDUFB7, MS4A7, RHOJ, DNAJB7, LY6G6D, LRAT, UGT8,
NR1H3, BMS1P16, RP11-809N8.5, FTH1P8, NAIP, TFAP2B, HSPB1P2, ACTMAP, CEBPA, RPS16P8, G6PC2, HLA-DRB3, ZBTB21, CYBB, INSIG2, SRGN, TRMT61B, RP11-26H16.1, HIKESHI, SNX18P8, ETFB, RP11-520B13.8, ANKRD44, IYD, ZBTB43,
ERG28, ARPIN, UBTD2, ZC3H6, C12orf60, CUTA, RP11-744K17.8, RPL12P12, C17orf107, PDZD9, ZNF551, NRAP, RPL18P13, USP12, GIMAP5, PATE4, PI4K2B, CHI3L2, ATF3, RPL23P10, RP11-44D5.1, LLPH, GSDMA, DNAJA1, RFPL3S,
ICAM4, PSD2, CXCL10, RPL21P119, ALG1, RP11-234N17.1, RP11-615I16.1, CEBPB, ZCWPW1, CD200R1, ADORA2A, ZNF648, LL0XNC01-116E7.1, RP11-42D20.1, CCR2, RPS6P16, AGBL4, NDUFA10, XXBAC-B444P24.10, HLA-DRB1, INTS6, AP000350.6, PRPF3, RP11-153I24.5, ZNF603P,
YWHAEP7, IER2, RTBDN, NANOGNB, IMPG2, GNG7, HERPUD1, TIAL1, CARD16, LCTL, HS2ST1, TMEM208, U47924.6, RBBP6, SNAI1, USP37, FNDC9, DMAP1, ZNF454, TRMT10C, RTL8A, AC022210.2, GPR132, HRH3, CD33,
CALHM6, VASH1, CBX3P3, TEKT3, CCNG1, IFT27, FCER1G, TNFRSF1B, GCC1, NUDT7, FAU, FTL, RPS4XP5, SLC18A2, MOCS2, SLU7, MOGAT1, LRRC56, AL358852.1, FTH1P1, RP11-163E9.1, APLNR, PDE4A, TYROBP, PLEKHD1

Transcription factor: NR4A2 (nuclear receptor subfamily 4 group A member 2)
